Relations of Homo sapiens CCNB3 in curated interaction databases, through Pathway Commons

CCNB3 interacts with APP (BioGRID) [PMID 21832049]; CDK1 (BioGRID) [PMID 8313904]; CDK2 (BioGRID/HPRD) [PMID 8313904, 12185076]; CDKN1A (BioGRID) [PMID 33961781]; CDKN1B (BioGRID) [PMID 33961781]; CUL9 (BioGRID) [PMID 31343991]; KRT14 (IntAct/BioGRID) [PMID 30021884]; KRT18 (IntAct/BioGRID) [PMID 30021884]; SMARCA2 (BioGRID) [PMID 31753913].
CCNB3 is in a complex with CDK2 (IntAct) [PMID 14681455].